Organism: Mus musculus
Source: MSigDB 2026.2.Mm, GO biological process

Members (605):
F3, F7, Fkbp1b, Trim72, Matn2, Cxadr, Fabp1, Nol3, Sh2b3, Enpp1, Syt11, Epha4, F2rl1, Tpsab1, Il6ra, Angptl4, Sox2, Gata4, Dsc2, Tsku, Omg, Scarf1, Rgma, Proz, Fgl1,
Cd24a, Folr1, Sod1, Hmox1, Itgav, Duox1, Crk, Mir106b, Plec, Tfpi, Cd34, Neo1, Drd2, Flna, Trem2, Vps4b, Slc7a11, Stxbp3, Mcam, Npr2, Clasp2, Anxa1, Mia3, Il6, Rab3a,
Cav1, Tnr, Lrig2, Tubb1, Elk3, Hps5, Tff1, Chmp6, Itga5, Carmil2, Enpp4, Clec10a, Mir26b, Serpinf2, Nr3c1, Gla, Fzd6, Kcnb1, Mir3065, Nrep, Col5a1, P2rx4, Ndnf, Adamts18, D130043K22Rik,
Syt7, Epo, Serpinc1, Msx2, Ubash3b, Snhg15, Gabrb3, Slc1a2, Dsp, Tlr3, Ins2, Pear1, Il10, Fermt2, Map1b, 2210409D07Rik, Pak1, Scrib, Slc12a2, Adra2c, Bax, Mir22hg, Acvrl1, P2rx1, Nfib,
Ppara, Ptger4, Havcr1, Ano6, Dhfr, F2rl3, Ccn4, Cask, Mapk9, Prkg1, Lilrb4a, Mfsd2b, Col6a1, Grin2c, Reg3a, Scnn1b, Nfia, F5, Plau, Slc6a4, Fn1, Pla2g4a, Foxf1, Sytl4, Cd2ap,
Tspan9, Prcp, B4galt1, Map2k4, Cpb2, Prkce, Slc11a1, Naglu, Prf1, Wdr83, Proc, Foxa2, Lrrc25, Ndufs4, Nrp1, Jaml, Dcbld2, Angptl6, Chmp1b, Pate4, Anxa2, Nppc, Pten, Cnn2, Fer1l5,
Tgfb2, F2rl2, Igf1, Prkcd, Matn4, Ccdc92, Ocm, Mrtfa, Inpp5f, Gp9, Angptl7, Syk, Cd151, Mpig6b, Lyst, Fgfr1op2, Cav3, Il1a, Smpd1, Mir20b, Pdgfa, Chmp3, Dysf, Ccl2, Myoz1,
Angptl1, Morn4, Sarm1, Htr2a, Snai2, Cldn13, Scnn1g, Cd109, Fcer1g, Adra2a, Il1rl1, Cldn1, Abi3bp, Hbegf, Cytl1, Itgb6, Fga, Arl8b, Alox5, Bloc1s3, Prkca, Klkb1, Inhbb, Il17a, Mir17hg,
Fndc4, Kank1, Vil1, Hnf4a, F2r, Smad3, Cd44, Nlrp6, Apoh, Evpl, Lrp1, Pdcd10, Wnt3a, Cers2, Gzmb, Ripor1, Arf4, Nmnat1, Fkbp10, Cfh, Nmnat3, Plat, Sdc4, Adipor2, Ndel1,
F9, Cd9, Ager, Plg, Cntf, Aqp1, Mylk, Kng2, Hc, Mir26a-2, Ajuba, Itpr3, Plet1, Wnt5a, Kdr, Gkn2, Fntb, Cspg5, Siglecg, Chmp2b, Hpse, Ext1, Tbxa2r, Fbxw10, Ntrk1,
Tnfaip3, Map2k7, St3gal4, Gm12610, Gas6, Fignl2, Extl3, Krt6a, Pum2, Arfgef1, Cx3cl1, Bloc1s6, Filip1l, Ceacam1, Treml1, Plek, Tmprss6, Mmrn1, Fzd7, Selp, Ano5, Clec7a, Mapk8ip3, Pecam1, Ptprj,
C1qtnf4, Pdia2, Tafa5, Apod, Entpd1, Gnas, Bnc1, Slc4a1, Nefl, Ccm2l, 4833427F10Rik, Clasp1, F8, Angpt4, Prr33, Hras, Ecrg4, Fosl1, Fgb, P2ry1, Tor1a, Apoe, Wfdc1, Rtn4rl2, Srsf5,
Thbd, Grn, Pip5k1c, Itgb4, Mag, Stat3, Comt, Duox2, Cldn4, Vps33b, Vkorc1, Stxbp1, Ephb2, Srsf6, Tyro3, Ajap1, C1qtnf1, Entpd2, Gpx1, Sod2, Pdia3, Ap3b1, Papss2, Plcg1, Odam,
Fgf2, Dsg2, Ahnak, Lyn, Cd5l, Casp7, Ptk2, Fgl2, Insl3, Ednra, Git1, Vegfa, Rhoc, Mir17, Smoc2, Mertk, Cd83, Ctsg, Plaur, Gp1ba, Mrln, Gna13, Tmem97, Mir16-2, Tpm1,
Gp1bb, Ptprs, Adam29, Tnfrsf12a, Comp, Mmp2, Ddr1, Celsr1, Itgb3, Casp3, Hps4, F10, Abhd2, Fermt3, Dpysl3, Hps1, Grhl3, Nf1, Cd40lg, BC028528, Bloc1s4, Arhgap24, Prkcq, Il33, Nfatc1,
Pou2f3, Pparg, Cuedc2, Ins1, Pik3cb, Apoa4, Cfhr1, Xylt1, Fermt1, Nefh, Braf, Ptprf, Ndp, Mir494, Hspa12b, Rtn4rl1, Srf, Emilin2, Mir106a, Mir451a, Ankrd22, Myh10, Jun, Reg3g, Map3k1,
Adgrg1, BC004004, Baiap2, Cdk1, Hmga1, Nfe2l2, Adamdec1, Wnt4, Tspo, Ppia, Map2k2, Cst3, Tmeff2, Fgf10, Aurka, Mir338, F2, Kremen1, Rasa3, Nrg1, Hgfac, Emilin1, Stk24, Serpina10, Abhd17a,
Svep1, Psg23, Angptl2, Hmgb1, Lamb2, Chmp1a, S100a10, Vwf, Hrg, Tyrobp, Lrg1, Gli1, Gp6, Tlr4, Igf1r, Gipr, Alox15, Thbs1, Arhgap35, Gp5, Abcg2, F12, Klf4, F13a1, Pdia4,
Adra2b, Vtn, F11, Gnaq, Defb20, Pax6, Trpv1, Mirt2, Chl1, Mir20a, Rtca, Gsdmd, Ddr2, Opn5, Tincr, Coro1b, Dtnbp1, Xbp1, Tnf, Rreb1, Cd36, Hps6, Rtn4, Pard3, Vangl2,
Drd5, Isl1, Ccr2, Wnt1, S100a9, Zfp36l1, Shh, Rab27a, Zfp36, Lcp1, Bex1, Pdpn, Axl, Tmx1, Itgb5, Mir26a-1, Casp1, Dmtn, Lnpk, Sulf2, Rap2b, Muc16, Gzmc, Ctnna1, Foxc2,
Dst, Tspan8, 2310075C17Rik, Plcg2, Pdgfb, Mtor, Pf4, Mtr, Chmp4c, Bcl2, Myh9, C1galt1c1, Cldn3, Ntrk3, Cfhr2, Serpine1, Arhgef19, Slc1a1, Eng, Evl, Cadm4, Mdk, Notch2, Macf1, Fundc2,
Adam17, Vps4a, Ptn, 1700123M08Rik, Cela2a, Vegfb, Tgfb1, Cxcr4, Nfix, Chmp7, Nog, Ppard, Cdkn1a, Rtn4r, Grin2a, Angpt1, Ptpn6, Epb41l4b, Chmp2a, Nbeal2, Ddit3, Fbln1, Gpr4, Cfhr4, Bnip3,
Krt15, Actg1, Ppl, Tnc, Src, Col3a1, Pdia6, Vash1, Phldb2, Lcn10, Gata2, Kng1, Wnt7a, Dag1, Flrt3, Anxa5, Chmp5, Bdnf, Atp7a, A330069E16Rik, Gm10791, Tspan32, F11r, Angpt2, Mmp12,
Klk8, Hif1a, Erbb2, Slc1a3, Jak2, Tmprss4, Yap1, Prdx2, Serpine2, Alox12, Serpind1, Tec, Itgb1, Pdgfra, Gata1, Ptk7, Fgfr3, Rhoa, Timp1, P2ry12, Fgf1, Nfkbiz, Fgg, Myof, Adtrp,
F13b, Mir16-1, Eppk1, Zfp36l2, Map2k1

Gene set: GOBP_RESPONSE_TO_WOUNDING
response to wounding
Exact source: GO:0009611
